GO term: nuclear RNA-directed RNA polymerase complex
Species: Danio rerio
Database: Gene Ontology annotations
Description: A complex required for RNAi mediated heterochromatin assembly. In S. pombe this contains RNA-directed RNA polymerase, a putative helicase and a protein containing a pap25 associated domain.
Identifier: GO:0031380
Synonyms: RDRC
Parent terms: is a RNA-directed RNA polymerase complex; is a nuclear protein-containing complex
Aspect: cellular component
Evidence codes: IBA biological aspect of ancestor

Genes annotated directly (1):
- znfx1 (zinc finger, NFX1-type containing 1): part of, IBA
